Organism: Rattus norvegicus
Source: miEAA, miRBase Seed family mature

microRNAs (1):
rno-miR-489-5p

microRNA set: GUCGUAU
